positive regulation of RNA biosynthetic process (GO:1902680)
Mus musculus, miEAA, GO Annotations indirect mature

microRNAs (1):
mmu-miR-122-5p
